# regulation of response to endoplasmic reticulum stress

Organism: Drosophila melanogaster
Source: Gene Ontology annotations
Aspect: biological process
Evidence codes: IBA biological aspect of ancestor

Any process that modulates the frequency, rate or extent of response to endoplasmic reticulum stress.

Genes annotated directly (1):
- S2P (site-2 protease): involved in, IBA

Further genes annotated to more specific terms (10):
Gp93, CG13605, CG8405, Erasp, Svip, BI-1, CG34310, Usp14, Fic, Opa1

Identifier: GO:1905897
Synonyms: regulation of cellular response to endoplasmic reticulum stress; regulation of ER stress response; regulation of response to ER stress
Parent terms: is a regulation of cellular response to stress
Regulates: regulates response to endoplasmic reticulum stress
Child terms with annotated genes: regulation of endoplasmic reticulum unfolded protein response (4); regulation of endoplasmic reticulum stress-induced intrinsic apoptotic signaling pathway (2); negative regulation of response to endoplasmic reticulum stress (5); regulation of ERAD pathway (4); positive regulation of response to endoplasmic reticulum stress (3)
